microRNA set: HIF1AN
Species: Homo sapiens
Database: miEAA, miRTarBase mature

microRNAs (76):
hsa-let-7e-5p, hsa-miR-106b-5p, hsa-miR-1224-3p, hsa-miR-1238-3p, hsa-miR-125a-3p, hsa-miR-1295b-5p, hsa-miR-1301-3p, hsa-miR-130b-3p, hsa-miR-148b-3p, hsa-miR-150-5p, hsa-miR-17-5p, hsa-miR-1912-3p, hsa-miR-193b-3p, hsa-miR-19b-3p, hsa-miR-20a-5p, hsa-miR-20b-5p, hsa-miR-23b-3p, hsa-miR-24-1-5p, hsa-miR-296-3p, hsa-miR-31-5p, hsa-miR-3138, hsa-miR-3140-3p, hsa-miR-3161, hsa-miR-3187-3p, hsa-miR-3188,
hsa-miR-3194-5p, hsa-miR-328-3p, hsa-miR-329-3p, hsa-miR-362-3p, hsa-miR-371a-5p, hsa-miR-371b-5p, hsa-miR-372-5p, hsa-miR-373-5p, hsa-miR-378a-5p, hsa-miR-3911, hsa-miR-3934-5p, hsa-miR-4251, hsa-miR-4302, hsa-miR-4327, hsa-miR-4435, hsa-miR-4446-3p, hsa-miR-4474-5p, hsa-miR-4656, hsa-miR-4671-5p, hsa-miR-4695-3p, hsa-miR-4701-5p, hsa-miR-4757-3p, hsa-miR-4800-5p, hsa-miR-500a-3p, hsa-miR-500b-3p,
hsa-miR-5195-5p, hsa-miR-519d-3p, hsa-miR-548s, hsa-miR-580-3p, hsa-miR-587, hsa-miR-588, hsa-miR-599, hsa-miR-616-5p, hsa-miR-640, hsa-miR-648, hsa-miR-6512-3p, hsa-miR-670-3p, hsa-miR-6720-5p, hsa-miR-6778-3p, hsa-miR-6787-3p, hsa-miR-6790-3p, hsa-miR-6816-3p, hsa-miR-6821-3p, hsa-miR-6849-3p, hsa-miR-6858-3p, hsa-miR-6890-3p, hsa-miR-764, hsa-miR-8064, hsa-miR-8080, hsa-miR-8485,
hsa-miR-93-5p
